# regulation of natural killer cell mediated cytotoxicity (GO:0042269)

Organism: Homo sapiens
Source: miEAA, GO Annotations indirect mature

microRNAs (6):
- hsa-miR-335-5p
- hsa-miR-208b-3p
- hsa-miR-208a-3p
- hsa-miR-7856-5p
- hsa-miR-3658
- hsa-miR-499a-5p
